GO term: exocytic vesicle
Species: Mus musculus
Database: Gene Ontology annotations
Description: A transport vesicle that mediates transport from an intracellular compartment to the plasma membrane, and fuses with the plasma membrane to release various cargo molecules, such as proteins or hormones, by exocytosis.
Identifier: GO:0070382
Synonyms: exocytic constitutive secretory pathway transport vesicle; exocytotic vesicle
Parent terms: is a transport vesicle; is a secretory vesicle
Child terms with annotated genes: synaptic vesicle (309); endosome to plasma membrane transport vesicle (3); exocytic vesicle membrane (180)
Aspect: cellular component
Evidence codes: IBA biological aspect of ancestor; IDA direct assay; IEA electronic annotation; ISO sequence orthology; ISS sequence or structural similarity

Genes annotated directly (14):
- Akap7 (A kinase anchor protein 7): located in, ISO
- Aqp2 (aquaporin 2): located in, ISO
- Dpysl3 (dihydropyrimidinase-like 3): colocalizes with, ISS | located in, ISO; IEA
- Igf1 (insulin-like growth factor 1): located in, IDA PMID:21496647
- Myh10 (myosin, heavy polypeptide 10, non-muscle): located in, IDA PMID:28600434
- Myh9 (myosin, heavy polypeptide 9, non-muscle): located in, IDA PMID:28600434
- Nkd2 (naked cuticle 2): located in, IEA; ISO
- Pi4k2a (phosphatidylinositol 4-kinase type 2 alpha): located in, ISO
- Rab10 (RAB10, member RAS oncogene family): located in, IEA; ISO
- Rab27a (RAB27A, member RAS oncogene family): is active in, IBA | located in, IEA; ISO
- Syt10 (synaptotagmin X): is active in, IBA | located in, IDA PMID:21496647
- Syt4 (synaptotagmin IV): is active in, IBA | located in, ISO; IEA
- Sytl2 (synaptotagmin-like 2): is active in, IBA | located in, ISO
- Unc13d (unc-13 homolog D): is active in, IBA | located in, IEA; ISO

Genes annotated directly: is active in, IBA (17):
Syt12, Syt3, Syt15, Syt11, Syt6, Syt17, Syt8, Sytl3, Sytl4, Syt5, Syt1, Syt13, Sytl1, Syt2, Rab27b, Sytl5, Syt9

Further genes annotated to more specific terms (297):
Abcc8, Adam10, Adrm1, Adrm1b, Amph, Anp32e, Anxa5, Ap1b1, Ap2a1, Ap2a2, Ap2b1, Ap2m1, Ap2s1, Ap3m2, Ap3s1, Ap3s2, Apc, Aph1a, App, Arpc2, Atg9a, Atm, Atp2b1, Atp6ap1, Atp6ap1l,
Atp6ap2, Atp6v0a1, Atp6v0a4, Atp6v0c, Atp6v0d1, Atp6v0e2, Atp6v1a, Atp6v1b1, Atp6v1b2, Atp6v1c1, Atp6v1d, Atp6v1e1, Atp6v1f, Atp6v1g1, Atp6v1g2, Atp6v1g3, Atp6v1h, Atp8a1, Atr, Bace1, Bcl2l1, Bdnf, Bin1, Bloc1s6, Borcs5,
Brsk1, Bsn, Btbd8, Cadm1, Calcrl, Calm1, Calm2, Calm3, Cbarp, Cdk16, Clcn3, Cln3, Clta, Cltb, Cltc, Cops4, Cops5, Cplx3, Cttnbp2, Cyp19a1, Dbi, Ddc, Dgki, Disc1, Dlg1,
Dlg2, Dlg4, Dmd, Dmxl2, Dnajc5, Dnm1, Dnm1l, Dnmbp, Doc2a, Doc2b, Drd2, Dtnbp1, Entpd1, Erc1, Exoc4, Gabbr1, Gabra2, Gad2, Gipc1, Gnao1, Gnb2, Gng7, Gpr151, Gria1, Gria2,
Grin1, Grin2a, Grin2b, Hap1, Hspa8, Htr7, Ica1, Iqsec1, Kcnc4, Kcnk9, Kif1a, Kif1b, Kif3c, Kirrel3, Lamp1, Lamp5, Lgi3, Lrrk2, Madd, Mal2, Marcksl1, Mctp1, Mctp2, Mff, Mme,
Mt3, Mtmr2, Mylk2, Myo5a, Napa, Ncstn, Ndel1, Ngf, Npy1r, Nsf, Ntf3, Ntf5, Oprd1, Oprk1, Otof, Park7, Pde4b, Pdyn, Pebp1, Penk, Phaf1, Phf24, Picalm, Pick1, Ppfia2,
Ppt1, Prkn, Prrt1, Prrt2, Psen1, Psen2, Psmc1, Psmc2, Psmc3, Psmc4, Psmc5, Psmc6, Psmd1, Psmd11, Psmd12, Psmd13, Psmd14, Psmd2, Psmd3, Psmd6, Psmd7, Psmd8, Ptpn5, Ptprn2, Ptprs,
Rab11a, Rab11b, Rab14, Rab26, Rab2a, Rab35, Rab3a, Rab3b, Rab3c, Rab3d, Rab4a, Rab4b, Rab5a, Rab5b, Rab5c, Rab6a, Rab7, Rabac1, Rac1, Rnf112, Rogdi, Rph3a, Scamp1, Scamp5, Sec22b,
Sema4c, Septin1, Septin4, Septin5, Septin6, Septin8, Sgta, Sh3gl2, Sh3glb1, Shh, Slc10a4, Slc17a5, Slc17a6, Slc17a7, Slc17a8, Slc18a1, Slc18a2, Slc18a3, Slc18b1, Slc22a2, Slc2a3, Slc2a8, Slc30a3, Slc32a1, Slc35d3,
Slc35f1, Slc35g2, Slc40a1, Slc4a8, Slc5a7, Slc6a17, Slc6a2, Slc6a7, Slc6a9, Slc9b2, Snap25, Snap29, Snap91, Snapin, Snca, Sphk1, Sptbn2, Ston1, Ston2, Stx12, Stx16, Stx1a, Stx3, Stx6, Stx7,
Stxbp5, Sv2a, Sv2b, Sv2c, Svop, Syn1, Syn2, Syn3, Syndig1, Syngr1, Syngr2, Syngr3, Syngr4, Synpr, Syp, Sypl1, Sypl2, Syt7, Tafa4, Th, Tmed9, Tmem163, Tmem230, Tor1a, Tprg1l,
Trappc4, Trim9, Trpm7, Ube3a, Uchl5, Unc13a, Unc13b, Unc13c, Vamp1, Vamp2, Vamp3, Vamp7, Vdac1, Vdac2, Vdac3, Vps33b, Vps45, Vti1a, Vti1b, Wdr7, Wfs1, Znrf1
